microRNA set: KCNN2
Species: Homo sapiens
Database: miEAA, miRTarBase mature

microRNAs (1):
hsa-miR-26b-5p
